Disease: autosomal recessive nonsyndromic deafness 67
Species: Rattus norvegicus
Database: Alliance of Genome Resources disease annotations
Description: An autosomal recessive nonsyndromic deafness that is characterized by prelingual onset with severe to profound, stable hearing loss and has material basis in mutation in the LHFPL5 gene on chromosome 6p21.
Identifier: DOID:0110518
Synonyms: autosomal recessive deafness 67; AUTOSOMAL RECESSIVE NONSYNDROMIC HEARING LOSS 67; DFNB67; LHFPL5-RELATED CONDITION
Parent terms: is a autosomal recessive nonsyndromic deafness
Evidence codes: IEA electronic annotation

Associated genes (3):
- Lhfpl3 (LHFPL tetraspan subfamily member 3): implicated via orthology, IEA based on Tmhs (Dme)
- Lhfpl5 (LHFPL tetraspan subfamily member 5): implicated via orthology, IEA based on LHFPL5 (Hsa), Tmhs (Dme)
- Lhfpl4 (LHFPL tetraspan subfamily member 4): implicated via orthology, IEA based on Tmhs (Dme)
